# lipoxin B4 biosynthetic process (GO:2001306)

Organism: Mus musculus
Source: miEAA, GO Annotations indirect mature

microRNAs (6):
- mmu-miR-3085-3p
- mmu-miR-129-2-3p
- mmu-miR-1896
- mmu-miR-3064-5p
- mmu-miR-3071-5p
- mmu-miR-129-1-3p
